GOMF_HISTONE_H3K9ME_H3K9ME2_DEMETHYLASE_ACTIVITY
Mus musculus, MSigDB 2026.2.Mm, GO molecular function

histone H3K9me/H3K9me2 demethylase activity

Exact source: GO:0140683

Members (6):
Kdm1a Hr Kdm7a Phf8 Kdm3b Kdm3a
